Transverse myelitis
Homo sapiens, Enrichr library Rare Diseases AutoRIF ARCHS4 Predictions

Set type: genes associated with a disease
Resource: https://amp.pharm.mssm.edu/geneshot/

Genes (200):
IL10RA, CD40, SLC15A3, CMKLR1, PILRA, RHOG, HLA-A, MX2, C1QB, NCKAP1L, PLEKHO2, IL27, NINJ1, NR1H3, GBP2, TAP1, TLR2, TCIRG1, LGALS9, STAT5A, OAS2, LILRB3, CYBA, RNASE1, PLEKHM2,
MYO9B, CTSS, ADGRE2, NOD2, DHX58, GPR132, ZC3H12A, TNIP1, SECTM1, LILRB4, SIGLEC9, PIM3, HLA-B, HLA-DMB, ADORA2A, SLAMF1, IRF1, UNC93B1, ICAM1, RELB, C1QA, AOAH, MSC, CCRL2, LACTB,
VAV1, GRINA, CTSH, GPR84, LAP3, HCK, SOCS1, CD163, NUCB1, ACSL1, HCLS1, SQOR, MMP19, OASL, HELZ2, FCGR2B, PARP10, LGMN, MVP, LAPTM5, NFKB2, LCP2, MAN2B1, CYP27A1, FCER1G,
TYROBP, CD274, SOD2, PLAUR, C1QC, SPHK1, STX11, NPL, LILRB2, PIK3AP1, CD68, SIRPA, AMPD3, LYN, NFKB1, CSF1R, CASP5, IL1RN, PIK3R5, ADPRH, ZNFX1, ARHGAP31, LY96, MGAT1, NFKBIE,
IRF7, CREG1, CEBPB, SLC2A6, CYTH1, HLA-DPB1, EMILIN2, OGFR, IL15RA, CYBB, LILRB5, CTSB, SLC43A2, TPP1, SUSD6, CAPG, IFNGR2, NCF2, PFKFB3, ACP5, DRAM1, CD4, CD48, GRN, SLAMF7,
EPSTI1, SIGLEC1, FLVCR2, IFI35, HLA-DPA1, HLA-DRB1, LITAF, XXBAC-BPG116M5.17, APOL6, ISG20, RAPGEF1, PRKCD, RNF19B, FOLR2, PLEKHO1, SHFL, APOL3, BCL3, RAB7B, IFI30, CCR1, ARAP1, PSAP, GM2A, KCNQ1,
PARP14, GRAMD1A, CXCL16, SPI1, C3AR1, TRAF1, TNFAIP2, OSCAR, MYO1G, MOB3C, IRF9, LILRB1, SRC, ITGAX, TOM1, TMBIM1, HLA-DQB1, TNFRSF14, CYTH4, STAB1, CD14, TYMP, CTSZ, VSIG4, TSPAN33,
SOCS3, CCR5, TNF, TMEM127, THEMIS2, IRF5, TNFRSF1B, PARP12, OAS1, SLCO2B1, CD53, TNFAIP8, EHD1, SBNO2, CH507-9B2.1, CD86, STAT6, FTL, RASSF4, FCGRT, CHMP4B, SAMHD1, ADA2, TICAM1, HLA-E
